Organism: Homo sapiens
Source: Enrichr library lncHUB lncRNA Co-Expression
Set type: genes whose expression correlates most with the named gene across public RNA-seq samples
Resource: https://amp.pharm.mssm.edu/lnchub/

Genes (100):
ADAM11, AK5, ARHGDIG, ATP2B2, ATP6V1G2, BRSK1, BSN, BTBD8, CABS1, CACNG3, CACNG8, CAMK2A, CAMKV, CCK, CELF5, CHD5, CHN1, CNKSR2, CREG2, CYP46A1, DDN, DIRAS2, DLG2, DLG4, DNAJC6,
DNM1, ELMOD1, ERC2, FBXL16, FBXW7, FRMPD4, GABRA4, GNG3, GRIN1, GRIN2B, GRM3, GRM5, HIPK4, HPCAL4, HTR2A, HTR5A, JPH3, KCNA2, KCNC1, KCNJ4, KCNJ9, KCNS2, KIAA0513, KIF5A, KLC1,
MAP1A, MAST3, MYT1L, NAPB, NCDN, NEUROD6, NRGN, PACSIN1, PHF24, PHYHIP, PNMA2, PNMA8B, PNMA8C, PRKAR1B, PRKCG, PRRT2, PTPN5, RAB3A, RAB6B, RAPGEF4, RBFOX1, RFPL1, RGS7BP, RTN1, SCN2A,
SCN2B, SCN8A, SEPTIN5, SH3GL2, SLC12A5, SLC17A7, SLC1A2, SLC4A10, SLC6A7, SMIM43, SNAP25, SNAP91, SNCB, STX1B, SULT4A1, SV2B, SVOP, SYN1, SYN2, SYNJ1, SYT16, TAFA1, TBR1, TMEM151B, VSNL1

Set: RAPGEF4-AS1
